# sedoheptulokinase activity

Organism: Xenopus laevis
Source: Gene Ontology annotations
Aspect: molecular function
Evidence codes: IEA electronic annotation

Catalysis of the reaction: ATP + sedoheptulose = ADP + 2 H+ + sedoheptulose 7-phosphate.

Genes annotated directly (2):
- shpk.L (sedoheptulokinase L homeolog): enables, IEA
- shpk.S (sedoheptulokinase S homeolog): enables, IEA

Identifier: GO:0050277
Parent terms: is a kinase activity; is a phosphotransferase activity, alcohol group as acceptor
